granular corneal dystrophy 1
Danio rerio, Alliance of Genome Resources disease annotations

A granular corneal dystrophy that is characterized by recurrent erosions and gray crumb-like opacification located in the cornea, proteinaceous rock candy-like deposits in the anterior stroma and subepithelium, and progressive vision loss later in life as deposits move into the central vision, and has material basis in autosomal dominant inheritance of heterozygous mutation of transforming growth factor beta-induced gene located in chromosome 5q31.1, which encodes keratoepithelin. Abnormalities lead to increased protein deposition and disruption of the corneal surface.

Identifier: DOID:0080530
Synonyms: CDGG1; corneal dystrophy granular type; Corneal dystrophy punctate or nodular; GCD1; Granular Corneal Dystrophy, Type I; Groenouw type I corneal dystrophy
Parent terms: is a granular corneal dystrophy
Evidence codes: IEA electronic annotation

Associated genes (1):
- tgfbi (transforming growth factor, beta-induced): implicated via orthology, IEA based on TGFBI (Hsa)
